Set: mannoprotein biosynthetic process (GO:0006057)
Species: Saccharomyces cerevisiae
Database: YeastEnrichr library GO Biological Process 2018
Set type: genes annotated to a Gene Ontology biological process

Genes (19):
ANP1, GON7, HOC1, KRE2, KTR1, KTR2, KTR3, KTR4, KTR5, KTR6, KTR7, MNN10, MNN9, PMI40, PSA1, VAN1, VMA9, YEH2, YUR1
